# Gamma secretase complex (GSC)

Organism: Drosophila melanogaster
Source: FlyBase gene groups

Members (4):
aph-1 Nct pen-2 Psn

Identifier: FBgg0001062
